Organism: Homo sapiens
Source: Harmonizome
curated annotations of genes with molecular functions

AGA, ASRGL1 (N4-(beta-N-acetylglucosaminyl)-L-asparaginase activity; Catalysis of the reaction: N(4)-(beta-N-acetyl-D-glucosaminyl)-L-asparagine + H(2)O = N-acetyl-beta-D-glucosaminylamine + L-aspartate + H(+). (Gene Ontology, GO_0003948))
CALML4, LIMCH1 (myosin head/neck binding; Interacting selectively and non-covalently with the head/neck region of a myosin heavy chain. (Gene Ontology, GO_0032028))
LPCAT3, LPCAT4, MBOAT1, MBOAT2 (1-acylglycerophosphoserine O-acyltransferase activity)
ATIC (phosphoribosylaminoimidazolecarboxamide formyltransferase activity; Catalysis of the reaction: 10-formyltetrahydrofolate + 5'-phosphoribosyl-5-amino-4-imidazolecarboxamide = tetrahydrofolate + 5'-phosphoribosyl-5-formamido-4-imidazolecarboxamide. (Gene Ontology, GO_0004643))
ENO1, ENO2, ENO3, ENO4 (phosphopyruvate hydratase activity; Catalysis of the reaction: 2-phospho-D-glycerate = phosphoenolpyruvate + H2O. (Gene Ontology, GO_0004634))
RXYLT1 (ribitol beta-1,4-xylosyltransferase activity)
PCBD1, PCBD2 (4-alpha-hydroxytetrahydrobiopterin dehydratase activity; Catalysis of the reaction: (6R)-6-(L-erythro-1,2-dihydroxypropyl)-5,6,7,8-tetrahydro-4a-hydroxypterin = (6R)-6-(L-erythro-1,2-dihydroxypropyl)-7,8-dihydro-6H-pterin + H(2)O. (Gene Ontology, GO_0008124))
PCCA, PCCB (propionyl-CoA carboxylase activity; Catalysis of the reaction: ATP + propanoyl-CoA + HCO3- = ADP + phosphate + (S)-methylmalonyl-CoA. (Gene Ontology, GO_0004658))
GMPPA, GMPPB (mannose-1-phosphate guanylyltransferase (GTP) activity)
SULT1A3 (amine sulfotransferase activity)
COLEC12, N4BP2, NOL9, PNKP (ATP-dependent polynucleotide 5'-hydroxyl-kinase activity)
HCAR2, HCAR3 (nicotinic acid receptor activity; Combining with nicotinic acid to initiate a change in cell activity. (Gene Ontology, GO_0070553))
ACSBG2, ACSL1, ACSL3, ACSL4, ACSL5, ACSL6 (arachidonate-CoA ligase activity; Catalysis of the reaction: arachidonate + ATP + CoA = AMP + arachidonoyl-CoA + diphosphate + H(+). (Gene Ontology, GO_0047676))
CXCL13 (CXCR5 chemokine receptor binding; Interacting selectively and non-covalently with a CXCR5 chemokine receptor. (Gene Ontology, GO_0031724))
ASMT (acetylserotonin O-methyltransferase activity; Catalysis of the reaction: S-adenosyl-L-methionine + N-acetylserotonin = S-adenosyl-L-homocysteine + melatonin. Melatonin is also known as N-acetyl-5-methoxytryptamine. (Gene Ontology, GO_0017096))
HIBCH (3-hydroxyisobutyryl-CoA hydrolase activity; Catalysis of the reaction: 3-hydroxy-2-methylpropanoyl-CoA + H2O = CoA + 3-hydroxy-2-methylpropanoate. (Gene Ontology, GO_0003860))
ACAA1, SYCP2 (acetyl-CoA C-myristoyltransferase activity)
GCH1 (GTP cyclohydrolase activity; Catalysis of the hydrolysis of the imidazole ring of GTP, releasing formate. Two C-N bonds are hydrolyzed and the pentase unit is isomerized. (Gene Ontology, GO_0003933))
SULT1A1, SULT1A2, SULT1E1 (flavonol 3-sulfotransferase activity; Catalysis of the reaction: 3'-phospho-5'-adenylyl sulfate + quercetin = adenosine 3',5'-diphosphate + H(+) + quercetin 3-sulfate. (Gene Ontology, GO_0047894))
DMBT1 (zymogen binding; Interacting selectively and non-covalently with a zymogen, an enzymatically inactive precursor of an enzyme that is often convertible to an active enzyme by proteolysis. (Gene Ontology, GO_0035375))
LTB4R, LTB4R2 (leukotriene B4 receptor activity; Combining with leukotriene B4, LTB4, to initiate a change in cell activity. Leukotriene B4 is also known as (6Z, 8E, 10E, 14Z)-(5S, 12R)-5,12-dihydroxyicosa-6,8,10,14-tetraen-1-oate. (Gene Ontology, GO_0001632))
APOE (metal chelating activity; The formation of bonds from two or more atoms within the same ligand to a metal atom in complexes in which the metal is part of a ring. (Gene Ontology, GO_0046911))
ALG5 (dolichyl-phosphate beta-glucosyltransferase activity; Catalysis of the reaction: UDP-glucose + dolichyl phosphate = UDP + dolichyl beta-D-glucosyl phosphate. (Gene Ontology, GO_0004581))
AGMAT (agmatinase activity; Catalysis of the reaction: agmatine + H(2)O = putrescine + urea. (Gene Ontology, GO_0008783))
COQ7 (3-demethoxyubiquinone 3-hydroxylase (NADH) activity)
MTR (methionine synthase activity; Catalysis of the reaction: (6S)-5-methyl-5,6,7,8-tetrahydrofolate + L-homocysteine = (6S)-5,6,7,8-tetrahydrofolate + L-methionine. (Gene Ontology, GO_0008705))
LGALS1, LGALS12, LGALS16, LGALS3, LGALS9 (disaccharide binding; Interacting selectively and non-covalently with any disaccharide. Disaccharides are sugars composed of two monosaccharide units. (Gene Ontology, GO_0048030))
PDXK (pyridoxal kinase activity; Catalysis of the reaction: ATP + pyridoxal = ADP + pyridoxal 5'-phosphate. (Gene Ontology, GO_0008478))
CEPT1, CHEK2, CHPT1 (diacylglycerol cholinephosphotransferase activity; Catalysis of the reaction: CDP-choline + 1,2-diacylglycerol = CMP + a phosphatidylcholine. (Gene Ontology, GO_0004142))
YRDC (L-threonylcarbamoyladenylate synthase)

Collection: GO Molecular Function Annotations 2025
